# respiratory system development

Organism: Xenopus tropicalis
Source: Gene Ontology annotations
Aspect: biological process
Evidence codes: IEA electronic annotation; ISS sequence or structural similarity

The progression of the respiratory system over time from its formation to its mature structure. The respiratory system carries out respiratory gaseous exchange.

Genes annotated directly (2):
- lama5 (laminin subunit alpha 5): acts upstream of or within, IEA
- tcf21 (transcription factor 21): acts upstream of or within, ISS

Further genes annotated to more specific terms (2):
bmpr2, epas1

Identifier: GO:0060541
Parent terms: is a system development; is a animal gross anatomical part developmental process
Child terms with annotated genes: lung development (3)
